Organism: Rattus norvegicus
Source: miEAA, miRTarBase mature

microRNAs (1):
- rno-miR-30e-5p

microRNA set: Gnai2
